GO term: protein N-terminal-serine acetyltransferase activity
Species: Mus musculus
Database: Gene Ontology annotations
Description: Catalysis of the reaction: acetyl-CoA + N-terminal L-seryl-[protein] = CoA + H+ + N-terminal Nalpha-acetyl-L-seryl-[protein].
Identifier: GO:1990189
Synonyms: peptide-serine-alpha-N-acetyltransferase activity
Parent terms: is a protein-N-terminal amino-acid acetyltransferase activity
Aspect: molecular function
Evidence codes: IBA biological aspect of ancestor; IEA electronic annotation; ISO sequence orthology; ISS sequence or structural similarity

Genes annotated directly (3):
- Naa40 (N(alpha)-acetyltransferase 40, NatD catalytic subunit): enables, IEA; ISS; IBA; ISO
- Naa11 (N(alpha)-acetyltransferase 11, NatA catalytic subunit): enables, IEA
- Naa10 (N(alpha)-acetyltransferase 10, NatA catalytic subunit): enables, ISS; IEA; ISO
